# galactose epimerase deficiency

Organism: Mus musculus
Source: Alliance of Genome Resources disease annotations
Evidence codes: IEA electronic annotation

A galactosemia that has material basis in homozygous or compound heterozygous mutation in the GALE gene on chromosome 1p36.11.

Associated genes (1):
- Gale (galactose-4-epimerase, UDP): implicated via orthology, IEA based on GALE (Hsa)

Identifier: DOID:0111458
Synonyms: epimerase deficiency galactosemia; epimerase deficiency galactosemias; GALAC3; galactose epimerase deficiencies; Galactosemia 3; Galactosemia III
Parent terms: is a autosomal recessive disease; is a galactosemia
